PD090511
Homo sapiens, Probes & Drugs

Targets (4):
- PDE4A (phosphodiesterase 4A): biochemical pActivity 7.0
- PDE4B (phosphodiesterase 4B): biochemical pActivity 6.6
- PDE4C (phosphodiesterase 4C): biochemical pActivity 7.0
- PDE4D (phosphodiesterase 4D): biochemical pActivity 7.44
